Organism: Homo sapiens
Source: Gene Ontology annotations
Aspect: biological process
Evidence codes: IEA electronic annotation; ISS sequence or structural similarity

Genes annotated directly (1):
- OSR1 (odd-skipped related transcription factor 1): involved in, ISS; IEA

GO term: specification of anterior mesonephric tubule identity
The process in which the tubules of the anterior mesonephros acquire their identity.
Identifier: GO:0072168
Parent terms: is a specification of mesonephric tubule identity; part of anterior mesonephric tubule development
